MP_LIPIDOSIS
Mus musculus, MSigDB 2026.2.Mm, Mammalian Phenotype Ontology

abnormal fat metabolism with increased accumulation of specific lipids in tissue

Exact source: MP:0008570

Members (8):
- Npc2 (NPC intracellular cholesterol transporter 2)
- Npc1 (NPC intracellular cholesterol transporter 1)
- Acadl (acyl-Coenzyme A dehydrogenase, long-chain)
- Phyh (phytanoyl-CoA hydroxylase)
- Chd2 (chromodomain helicase DNA binding protein 2)
- Pex7 (peroxisomal biogenesis factor 7)
- Abcg1 (ATP binding cassette subfamily G member 1)
- Apoc3 (apolipoprotein C-III)
